GO term: intrinsic apoptotic signaling pathway in response to DNA damage by p53 class mediator
Species: Rattus norvegicus
Database: Gene Ontology annotations
Description: The series of molecular signals in which an intracellular signal is conveyed to trigger the apoptotic death of a cell. The pathway is induced by the cell cycle regulator phosphoprotein p53, or an equivalent protein, in response to the detection of DNA damage, and ends when the execution phase of apoptosis is triggered.
Identifier: GO:0042771
Parent terms: is a intrinsic apoptotic signaling pathway in response to DNA damage; is a intrinsic apoptotic signaling pathway by p53 class mediator
Aspect: biological process
Evidence codes: IBA biological aspect of ancestor; IEA electronic annotation; ISO sequence orthology; ISS sequence or structural similarity

Genes annotated directly (8):
- Aen (apoptosis enhancing nuclease): involved in, ISS; IBA; IEA; ISO
- Pycard (PYD and CARD domain containing): involved in, IEA; ISO
- Phlda3 (pleckstrin homology-like domain, family A, member 3): involved in, ISS; IBA; ISO
- Usp28 (ubiquitin specific peptidase 28): involved in, ISS; ISO
- Ddit4 (DNA-damage-inducible transcript 4): involved in, ISS; ISO
- Tp53 (tumor protein p53): acts upstream of or within, ISO | involved in, IBA; ISO
- Pml (PML nuclear body scaffold): involved in, IEA; ISO
- Bag6 (BAG cochaperone 6): involved in, ISS; ISO

Genes annotated directly: acts upstream of or within, ISO | involved in, IBA (4):
Cdip1, Hipk1, Tmem109, Tp63

Genes annotated directly: acts upstream of or within, ISO (11):
Bcl3, Brca2, Hipk2, Cdkn1a, Bbc3, Atad5, Pmaip1, Shisa5, Chek2, Msh2, Topors

Genes annotated directly: involved in, ISO (7):
- Dyrk2 (dual specificity tyrosine phosphorylation regulated kinase 2)
- Ep300 (EP300 lysine acetyltransferase)
- Ppp2r5c (protein phosphatase 2, regulatory subunit B', gamma)
- Rps27l (ribosomal protein S27-like)
- Sirt1 (sirtuin 1)
- Snw1 (SNW domain containing 1)
- Tp73 (tumor protein p73)
